# PITAVASTATIN

Organism: Homo sapiens
Source: DGIdb

Targets (5):
- CYP2C9 (cytochrome P450 family 2 subfamily C member 9): PharmGKB
- CYP3A4 (cytochrome P450 family 3 subfamily A member 4): PharmGKB
- CYP3A5 (cytochrome P450 family 3 subfamily A member 5): PharmGKB
- HLA-DRB1 (major histocompatibility complex, class II, DR beta 1): PharmGKB
- HMGCR (3-hydroxy-3-methylglutaryl-CoA reductase): PharmGKB, TEND, TdgClinicalTrial
